Organism: Homo sapiens
Source: Enrichr library Rummagene signatures
Set type: gene sets mined from supplementary tables of open-access papers
Resource: https://rummagene.com/

Labelled up (262):
EME1, FOXM1, LMF2, ASF1B, SAPCD2, TTF2, ARHGAP11A, TMEM138, UHRF1, PCLAF, NCAPH, ECT2, CCL3L3, KIF20B, HSP90AA4P, MTCH2, CDCA2, CIP2A, CCNA2, LY86, HSP90AB1, KIF2C, NUF2, TNF, SLC16A3,
CTSC, ACTG1, ESPL1, EXOSC9, GAS2L3, TROAP, NCAPH2, CKS1B, RPN2, CCL2, SDF2L1, CCDC88A, KIFC1, EXO1, CIT, TMPO, PRC1, CNOT6L, PSAT1, NCAPG, PGAM4, CH25H, ANKLE1, KIF18B, CCL3,
APOBEC3F, CBX5, PLK1, NCAPD2, CCNF, CENPL, CENPP, SMC4, BUB1B, KIF18A, GAPDH, IFI30, KIF15, ESCO2, CCL18, TCF19, CBX3, PIF1, REEP4, CDCA5, CDKN1A, NEURL1B, SMC2, MELK, PPIA,
HSP90B2P, TICRR, APOBEC3G, HMGB2, AURKA, EZH2, JPT1, RANGAP1, CHAF1A, HJURP, PLK4, SPAG5, NCAPG2, DIAPH3, CDC20, SMTN, MKI67, LDHA, MXD3, PHF19, RPSA, HSP90B1, CTSZ, CENPF, AHCY,
CCNB1, RTCB, STMN1, CENPM, ANLN, SLC24A5, DEK, RRM2, TRIP13, ALG8, NDC80, RCC1, ATAD2, PRDX4, BUB1, CEP55, CKS2, KNL1, CDC25C, EIF5A, AAAS, BARD1, KNSTRN, ATP5F1B, BIRC5,
ARHGEF39, ACTR3, FTH1, CXCL10, BUB3, RPLP0, HSP90AB3P, TUBB6, RBBP7, TACC3, SPP1, TLR2, FBXO5, CD9, KPNA2, CDCA8, APOBEC3H, PBK, MCM5, ASPM, CENPE, TUBB, APOBEC3B, RPS19, HMGN1,
PARPBP, RACGAP1, PKM, PGAM1, TMX1, CCL4L2, CKAP2, EIF4E, STIL, DLGAP5, NDC1, CCL4, PPP1CA, TUBA1B, TTK, KIF11, NSD2, EFCAB11, TCP1, SKA2, TK1, CDK1, IQGAP3, ATP5MC3, SGO1,
APOBEC3D, TUBA1C, HSP90AA1, KIF22, NXT2, TOP2A, SAE1, CDK5RAP2, RPSA2, GCAT, VMP1, VDAC3, PIMREG, SKA3, BRCA1, CAPG, ARL6IP1, CDCA3, H2AX, DEPDC1, TPX2, ZWILCH, SPC25, G3BP1, HSPA14,
CDKN2C, CHTF18, H2AZ2, NUCKS1, RAN, CCL4L1, TSPO, NONO, AURKB, SACK1D, CENPA, SMC1A, GTSE1, TEDC1, RAD21, KIF14, CCL3L1, CDKN3, CEP128, XPO1, CDC25B, RPN1, RPS2, KIF4A, NEK2,
CCT7, PHGDH, GUSB, CCNB2, RRM1, RAD51AP1, GPR84, RACK1, TAGLN2, MAD2L1, KIF4B, FLNA, TBC1D31, NEIL3, SHCBP1, EIF5AL1, PRELID1, SNRPD1, LAT2, CKAP2L, NDE1, UBE2C, TUBB4B, RPLP0P6, MIS18BP1,
KIF23, CKAP5, SPC24, ARHGAP19, KIF20A, H2AZ1, INCENP, SRRT, NUSAP1, IMPDH2, LMNB1, PGK1

Set: PMC5642107-NIHMS907763-supplement-7.xlsx-Sheet1-Genes Up-Regulated In Cluster 7
Study: PMC5642107
